Curated Gene Ontology annotations of one organism
Evidence codes: EXP inferred from experiment; IDA direct assay; IPI physical interaction

regulation of cytokine activity (biological process, GO:0060300)
- ARI (Alarmin release inhibitor): involved in, IDA PMID:29045903

response to host immune response (biological process, GO:0052572)
- ARI: involved in, IDA PMID:29045903

DNA binding (molecular function, GO:0003677)
- ARI: enables, IDA PMID:29045903

interleukin-33 binding (molecular function, GO:0002113)
- ARI: enables, IPI with UniProtKB:Q8BVZ5 PMID:29045903; enables, IPI with UniProtKB:O95760 PMID:29045903

extracellular region (cellular component, GO:0005576)
- ARI: located in, EXP PMID:29045903

host cell nucleus (cellular component, GO:0042025)
- ARI: located in, EXP PMID:29045903

Organism: Heligmosomoides polygyrus
